Organism: Gallus gallus
Source: Gene Ontology annotations
Aspect: cellular component
Evidence codes: IBA biological aspect of ancestor; IDA direct assay; IEA electronic annotation; ISA sequence alignment

Genes annotated directly (5):
- ATVR1 (serine/threonine-protein kinase receptor): located in, IEA; ISA PMID:10885742
- CDH2 (cadherin 2): is active in, IBA | located in, IDA (part of presomitic mesoderm; part of somite) PMID:19829711; IDA (part of presomitic mesoderm) PMID:3553211
- HCRT (hypocretin neuropeptide precursor): located in, IDA (part of proventriculus; part of duodenal epithelium; part of ileum; part of caecum epithelium; part of nerve fiber) PMID:24636542
- PYGB (phosphorylase, glycogen; brain): located in, IDA (part of retinal ganglion cell) PMID:17940897
- ZP3 (zona pellucida sperm-binding protein 3): located in, IDA (part of granulosa cell) PMID:9780332

Genes annotated directly: located in, IEA (44):
CHL1 PCM1 FAT4 MYL12B LGMN CTNNB1 USH1C PLAT ABCG5 HOMER2 DYNC2H1 FZD6 ADGRF5 CDC42 ABCB11 ARHGEF18 LRP2 HOMER1 SI SLC1A1 CUBN SLC4A9 AQP1 PTCH1 FZD3
MGAM BYSL AQP8 DPEP1 SLC7A11 SLC22A3 ATP6V0A4 CD36 AMN JAG1 VASH1 ENPEP NHERF4 SLC9A3R1 FAP PRKCI ITGA8 EMP2 SLC11A2

Genes annotated directly: is active in, IBA | located in, IEA (6):
NF2 RDX MSN PATJ EZR EPB41L4B

Genes annotated directly: is active in, IBA (4):
- SVBP (small vasohibin binding protein)
- NF2L (neurofibromin 2-like)
- CA2 (carbonic anhydrase 2)
- MPDZ (multiple PDZ domain protein)

Genes annotated directly: is active in, IEA (6):
- CRB1 (crumbs 1, cell polarity complex component)
- KCNQ1 (potassium voltage-gated channel subfamily Q member 1)
- SERPINB5 (serpin family B member 5)
- CRB2 (crumbs 2, cell polarity complex component)
- MPP5 (membrane palmitoylated protein 5)
- IRF6 (interferon regulatory factor 6)

Further genes annotated to more specific terms (229):
AKR1A1, SLC13A2, LOC428967, SLC3A1, RHCG, SLC30A6, ABCC5, AMOTL2, SLC12A4, MYO7B, SLC22A5, MYO1E, PTEN, SLC39A3, OTOA, AQP5, STK39, A0A8V0YTN5, DUOXA1L, SLC17A5, SCNN1B, ATP12A, AQP2, SLC4A5, SLC16A8,
PDZK1P1, MYH10, IGSF5, SLC12A1, LRRC6, DSTYK, CYBRD1, SLC46A1, ADAM17, PTPRQ, ANKS4B, A0A8V0ZSH6, SLC12A7, UPK3A, DNM1L, KIAA1614, SLC29A1, FLII, SLC28A3, EPCAM, DLL1, LCT, PLPP1, DUOXA2, KCNE2,
ANO1, SLC26A6, VIL1, SLC23A1, SLC10A2, RAB17, SLC12A9, A0A8V0Y2Y9, SLC2A1, PARD3B, C2CD2L, ERBB2, SLC6A18, CPO, PKHD1, SLC5A10, PLD1, SHROOM1, NOTCH1, TMEM27, MYH9, SLC5A8, ABCB1LA, SLCO2B1, SLC5A1,
SLC9A8, SLC39A10, HIP1R, SLC26A7, C1QTNF5, SCNN1A, KCNMA1, RAB18, SLC12A5, AMOTL1, SLC5A6, SLC12A8, ATP6V1B2, ECRG4, MARVELD2, SLC12A3, SLC12A2, SCNN1G, GABRP, CAPZB, PDPN, SLC34A2, SLC34A1, SLC4A8, GNA13,
GNA12, B4GALT1, SLC2A9, ABCB5, TEK, SLC16A3, MAL, ABCG2, SLC26A2, LIMA1, ATP6V0D2, SHROOM2, RGL4, ABCB1, CDC50A, PFKM, SLC9A4, LRRC15, SLC9A2, PTPRO, OSMR, DUOX1, SLC29A4, MYO7A, SLC20A2,
MARVELD3L, HYAL2, ADCY8, MIP, SLC4A2, ATP6V1A, SLC5A3, SLC31A1, TNIK, ATP8B1, SLC7A9, GJA1, ZMYND10, THY1, ADGRG2, KCNE1, SLC4A10, PROM2, ABCC2, ERBB3, CAPZA2, PRKCZ, SLC22A7, SLC4A7, RAPGEF6,
MYO1B, SLC6A9, A0A8V0YDX3, SLC7A5, SLC9A3R2, STK26, SLC7A1, SLC22A18, ATP1A1, HAX1, ANXA1, VCL, SLC7A13, CA4, SLC2A5, F2RL2, ITGB3, GPR143, PROM1, SLC26A11, ATP1B1, ANXA13, SLC6A6, AQP10, CNTFR,
VANGL2, CDHR2, PARD6A, ABCG8, SLC5A11, ENPP3, SLC19A1, CFTR, MFSD10, LOC421965, SLC15A2, SLC4A11, DLG1, PODXL, USH2A, SHROOM3, MAL2, SLC2A2, MYO1A, TRPV4, SLC6A19, MLC1, IL6R, SLC39A8, TCIRG1,
ABCC1, ABCC4, DPP4, KCNK7, CMTM8, SLC2A13, SLC22A4, SLC26A4, A0A1D5PJT2, P2RX2, RAPGEF2, MYO6, SLC6A20, A0A8V0Y409, TMEM174, SLC26A9, ADD3, CTSL2, PLB1, SPTBN2, RIPOR2, SCIN, SLC24A4, SLC5A12, PROM1L,
SLC26A1, FN1, SLC9A3, PLS1

GO term: apical part of cell
The region of a polarized cell that forms a tip or is distal to a base. For example, in a polarized epithelial cell, the apical region has an exposed surface and lies opposite to the basal lamina that separates the epithelium from other tissue.
Identifier: GO:0045177
Synonyms: apical region of cell
Parent terms: is a cellular anatomical structure
Child terms with annotated genes: brush border (55); apical plasma membrane (243); apical cytoplasm (3)
